Micrurus pyrrhocryptus: curated Gene Ontology annotations
Source: UniProt-GOA
Evidence codes: EXP inferred from experiment

extracellular region (cellular component, GO:0005576)
- P0CAR1 (Short neurotoxin D1): located in, EXP PMID:19135468
- P0CAR3 (Short neurotoxin E1): located in, EXP PMID:19135468
- P0CAR2 (Short neurotoxin D2A): located in, EXP PMID:19135468
- P0CAR4 (Weak neurotoxin D2B): located in, EXP PMID:19135468
- P0CAR7 (Venom protein E2): located in, EXP PMID:19135468
- P0CAR5 (Weak neurotoxin E3): located in, EXP PMID:19135468
- P0CAS8 (Phospholipase A2 homolog A1): located in, EXP PMID:19135468
